# GO0045762 positive regulation of adenylate cyclase activity

Organism: Mus musculus
Source: miEAA, miRWalk GO mature

microRNAs (14):
mmu-miR-103-3p, mmu-miR-128-3p, mmu-miR-137-3p, mmu-miR-149-5p, mmu-miR-15a-5p, mmu-miR-17-5p, mmu-miR-19b-3p, mmu-miR-223-3p, mmu-miR-24-3p, mmu-miR-301b-3p, mmu-miR-34b-5p, mmu-miR-541-5p, mmu-miR-758-3p, mmu-miR-9-5p
